Organism: Mus musculus
Source: Gene Ontology annotations
Aspect: biological process
Evidence codes: IBA biological aspect of ancestor; IDA direct assay; IEA electronic annotation; IMP mutant phenotype; ISO sequence orthology; ISS sequence or structural similarity

Genes annotated directly (8):
- Rpusd2 (RNA pseudouridylate synthase domain containing 2): involved in, ISS; IEA; ISO
- Trub1 (TruB pseudouridine (psi) synthase family member 1): involved in, IEA; ISO
- Pus10 (pseudouridylate synthase 10): involved in, ISS; IBA; IEA; ISO
- Pusl1 (pseudouridylate synthase-like 1): involved in, ISS; IBA; IEA; ISO
- Pus1 (pseudouridine synthase 1): acts upstream of or within, IDA PMID:11027153; IDA PMID:11085940; IDA PMID:15327771 | involved in, IDA PMID:10094309; IMP PMID:27197761; IEA; IBA; 1 more
- Rpusd1 (RNA pseudouridylate synthase domain containing 1): involved in, ISS; IEA; ISO
- Pus7 (pseudouridylate synthase 7): involved in, ISS; ISO
- Pus3 (pseudouridine synthase 3): acts upstream of or within, IDA PMID:11027153 | involved in, IBA; IEA; ISO

Further genes annotated to more specific terms (2):
Rpusd4, Trub2

GO term: tRNA pseudouridine synthesis
The intramolecular conversion of uridine to pseudouridine in a tRNA molecule.
Identifier: GO:0031119
Parent terms: is a pseudouridine synthesis; is a tRNA modification
Child terms with annotated genes: mitochondrial tRNA pseudouridine synthesis (2)
